Organism: Rattus norvegicus
Source: miEAA, miRWalk GO mature

microRNAs (3):
rno-miR-29a-3p rno-miR-29c-3p rno-miR-29b-3p

microRNA set: GO0030133 transport vesicle
